Organism: Mus musculus
Source: miEAA, GO Annotations indirect mature

microRNAs (40):
- mmu-miR-1187
- mmu-miR-1198-5p
- mmu-miR-132-3p
- mmu-miR-136-5p
- mmu-miR-149-5p
- mmu-miR-155-5p
- mmu-miR-15a-5p
- mmu-miR-17-5p
- mmu-miR-194-5p
- mmu-miR-212-3p
- mmu-miR-212-5p
- mmu-miR-24-3p
- mmu-miR-297b-3p
- mmu-miR-301b-3p
- mmu-miR-326-3p
- mmu-miR-329-3p
- mmu-miR-330-5p
- mmu-miR-340-5p
- mmu-miR-34b-5p
- mmu-miR-362-3p
- mmu-miR-362-5p
- mmu-miR-377-3p
- mmu-miR-466a-3p
- mmu-miR-466a-5p
- mmu-miR-466d-3p
- mmu-miR-466d-5p
- mmu-miR-466e-3p
- mmu-miR-466e-5p
- mmu-miR-466i-3p
- mmu-miR-466i-5p
- mmu-miR-466k
- mmu-miR-466l-5p
- mmu-miR-466p-5p
- mmu-miR-467f
- mmu-miR-467g
- mmu-miR-511-3p
- mmu-miR-669f-3p
- mmu-miR-692
- mmu-miR-7b-5p
- mmu-miR-9-5p

microRNA set: regulation of phosphorylation (GO:0042325)
